microRNA set: GO0030425 dendrite
Species: Mus musculus
Database: miEAA, miRWalk GO mature

microRNAs (53):
- mmu-miR-425-5p
- mmu-miR-541-5p
- mmu-miR-370-3p
- mmu-miR-21a-5p
- mmu-miR-758-3p
- mmu-miR-297a-5p
- mmu-miR-451a
- mmu-miR-152-3p
- mmu-miR-9-5p
- mmu-miR-503-5p
- mmu-miR-149-5p
- mmu-miR-128-3p
- mmu-miR-16-5p
- mmu-miR-34b-5p
- mmu-miR-15a-5p
- mmu-miR-124-3p
- mmu-miR-136-5p
- mmu-miR-7b-5p
- mmu-miR-205-5p
- mmu-miR-466h-5p
- mmu-miR-203-3p
- mmu-miR-26a-5p
- mmu-miR-146a-5p
- mmu-miR-30a-3p
- mmu-miR-190a-5p
- mmu-miR-155-5p
- mmu-miR-340-5p
- mmu-miR-216a-5p
- mmu-miR-324-3p
- mmu-miR-221-3p
- mmu-miR-326-3p
- mmu-miR-24-3p
- mmu-let-7b-5p
- mmu-miR-125b-5p
- mmu-miR-362-5p
- mmu-miR-30e-5p
- mmu-miR-134-5p
- mmu-mir-100
- mmu-miR-92a-3p
- mmu-miR-17-5p
- mmu-miR-148a-3p
- mmu-miR-19b-3p
- mmu-miR-137-3p
- mmu-miR-223-3p
- mmu-miR-122-5p
- mmu-miR-181a-5p
- mmu-miR-301a-3p
- mmu-miR-301b-3p
- mmu-miR-148b-3p
- mmu-miR-1a-3p
- mmu-miR-103-3p
- mmu-miR-324-5p
- mmu-miR-449a-5p
